Transcription factor: TCEA2 (transcription elongation factor A2)
Species: Homo sapiens
Database: TransmiR v3, ChIP-seq

Level 1: binding at a predicted promoter (2):
hsa-mir-10396a hsa-mir-3648-2
